Transcription factor: Rxrg (retinoid X receptor gamma)
Species: Mus musculus
Database: DoRothEA, low-confidence levels D and E
Confidence scale: A (highest, curated) to E (lowest, predicted from motifs or co-expression)

Confidence E, positive mode of regulation (1124):
2310022B05Rik, 4930579G24Rik, 6430571L13Rik, Aatk, Abca2, Abca8b, Abcb4, Abcc8, Abhd1, Abhd14a, Abtb1, Acbd3, Ace, Aco2, Acot8, Acox2, Acvr1b, Adam23, Adam33, Adam8, Adamts12, Adamts16, Adamtsl2, Adamtsl3, Adcy2,
Adcyap1r1, Add3, Adgra2, Adgrb3, Adgrf3, Adh1, Adra2a, Afap1l2, Aga, Agps, Ahsg, Aig1, Aimp2, Ak4, Ak5, Akap19, Akirin1, Alg1, Alg12, Alg14, Alk, Alkbh7, Alpk1, Alpk3, Ang,
Ang2, Ang4, Ang5, Ang6, Angptl4, Angptl7, Ank1, Ank2, Ank3, Ankrd23, Ano4, Antxr1, Anxa11, Ap1b1, Ap1m1, Ap2a2, Ap4e1, Aplnr, Apoa5, Apoc3, Apom, Arfgap2, Arhgap15, Arhgap21, Arhgap25,
Arhgap4, Arhgdig, Arhgef2, Arhgef4, Arhgef40, Arhgef6, Arid1b, Ark2c, Arl6ip6, Armh1, Armh4, Arsa, Art3, Art5, Arvcf, Asb9, Asic1, Aspa, Aspn, Asprv1, Astn2, Asxl1, Atat1, Atp10b, Atp11c,
Atp1a1, Atp1a2, Atp1b2, Atp2a3, Atp2b1, Atp2b2, Atp6v0e2, Atp6v1a, Atpaf1, Aup1, Avil, Awat1, AY761185, B3glct, B4galnt1, B4galnt4, B4gat1, B9d1, Baalc, Babam2, Baz1b, BC024978, BC034090, Bcat2, Bche,
Bean1, Bex1, Bex2, Bhlha15, Bicdl2, Bmper, Bnc2, Boc, Brsk1, Brwd1, Bsdc1, Bst1, Btbd19, C1qtnf2, C1qtnf3, C1qtnf7, C4b, Cacna1d, Cacna2d4, Cacnb1, Cacng7, Cacybp, Cadm1, Cadm2, Cadm3,
Calm1, Camk2a, Cand1, Capn11, Capn6, Card10, Card14, Carmil3, Cast, Cav3, Cavin3, Cblb, Cblc, Cblif, Cbs, Cc2d2a, Ccdc125, Ccdc146, Ccdc3, Ccdc51, Ccdc71, Ccdc80, Ccdc88b, Ccnl2, Ccrl2,
Cd248, Cd34, Cd81, Cdc14a, Cdc50b, Cdc6, Cdh19, Cdh6, Cdipt, Cdk3, Cdon, Cdyl, Ceacam15, Ceacam9, Celsr3, Cenpi, Cep126, Cep85, Cers1, Cers2, Cetn2, Cfap61, Cfap91, Chadl, Chchd10,
Chd3, Chd9, Chit1, Chl1, Chlsn, Chmp4b, Chn2, Chrm3, Chst9, Cit, Clec11a, Clec3b, Clic5, Clrn3, Clspn, Cluh, Cmbl, Cmtm5, Cnot9, Cntfr, Cntn1, Cntn2, Cobl, Col14a1, Col15a1,
Col28a1, Col5a1, Col9a1, Colec11, Cops6, Copz2, Coq5, Coro2b, Cox4i2, Cox7a1, Coxfa4l2, Cped1, Cplane1, Cpne1, Cpne2, Cpq, Cpt1c, Crabp2, Creb3, Creb3l3, Crhbp, Crhr1, Crispld1, Crygn, Csnk2b,
Cstb, Ctnna2, Ctnna3, Cubn, Cxcl12, Cygb, Cyp1a1, Cyp26b1, Cyp4a10, Cyp4a30b, Cyp4a31, Cyp4a32, Cyren, Cys1, D630003M21Rik, Dab1, Dbh, Dclk1, Dclk3, Dctn1, Dcx, Ddah2, Ddo, Defa17, Defa2,
Defa20, Defa21, Defa22, Defa23, Defa24, Defa25, Defa26, Defa27, Defa28, Defa29, Defa3, Defa30, Defa31, Defa32, Defa33, Defa34, Defa35, Defa36, Defa37, Defa38, Defa39, Defa40, Defa41, Defa42, Defa43,
Defa5, Dennd2a, Dennd4c, Depdc5, Dgkb, Dhx35, Dhx8, Diablo, Dipk1c, Dlc1, Dlst, Dmrt2, Dnah10, Dnah3, Dnah7a, Dnah7b, Dnah7c, Dnaja2, Dnm3, Dok1, Dok6, Dpt, Dpy19l1, Drc10, Drc2,
Drd1, Dtx3, Dusp15, Dusp26, Dzip1, Ebf2, Ebf3, Ecm2, Ecrg4, Eda, Ednra, Eef1b2, Efcc1, Efemp2, Efl1, Efr3b, Efs, Egflam, Ehbp1, Ehmt1, Ehmt2, Ell2, Elmo2, Emc10, Emg1,
Emilin3, Eml1, Enho, Enox1, Enpp3, Entpd2, Entpd3, Epb41l1, Epb41l2, Epha3, Epha5, Ephx1, Ephx4, Eps8l2, Erbb3, Ercc6, Errfi1, Esrra, Esrrg, Etv1, Exoc3l4, Exoc7, Extl1, F10, F2rl3,
Fabp3, Faim2, Fam131b, Fam135b, Fam149a, Fam162b, Fam170a, Fam171a1, Fam178b, Fam181b, Fam219a, Fam229b, Fam43b, Fam78b, Fat3, Fblim1, Fbln1, Fbxl6, Fgf1, Fgf12, Fgf14, Fgf9, Fhl1, Fign, Fkbp9,
Flrt1, Flt4, Fnbp1, Fndc5, Focad, Folr2, Fosl1, Foxd3, Foxs1, Frem1, Frk, Frmd5, Frrs1l, Fxyd1, Fxyd2, Fxyd6, Gabra2, Galnt16, Gamt, Gapvd1, Garin1b, Gas2l3, Gas7, Gcc2, Gda,
Gdf1, Gfap, Gfra2, Gfra3, Ghr, Gjb6, Glp2r, Glt8d2, Gmnn, Gnas, Gng11, Gng2, Gnl1, Gpank1, Gper1, Gpm6b, Gpr108, Gpr153, Gpr158, Gpr37l1, Gpr87, Gramd4, Grb14, Grik2, Grik3,
Grin2a, Grin2b, Grina, Grip2, Grpel1, Gsc2, Gsn, H2bc21, H2bw2, Has2, Hcfc1r1, Hcst, Hdac11, Hepacam, Hepacam2, Heph, Herc6, Hhipl1, Hif3a, Hk3, Hmbox1, Hmcn1, Hmgcll1, Hnf4a, Hnmt,
Hoxa4, Hoxa6, Hoxc10, Hsd17b6, Hsd17b8, Hspa12a, Hspb6, Htra1, Htra2, Hyi, Hyls1, Icam2, Ier2, Ifi35, Ifi44, Ifi44l, Ifna1, Ifna11, Ifna12, Ifna13, Ifna14, Ifna15, Ifna16, Ifna2, Ifna4,
Ifna5, Ifna6, Ifna7, Ifna9, Ifnab, Ift140, Iftap, Igdcc4, Igf2, Igsf1, Igsf11, Igsf23, Il13, Il17d, Il18r1, Il1r2, Il27ra, Il34, Inhbc, Insc, Ints9, Iqank1, Iqcn, Iqsec3, Irf8,
Irgq, Irx6, Isg15, Islr2, Isoc1, Itga10, Itgb4, Itih5, Itm2c, Jakmip1, Jam2, Jph3, Kank4, Katnbl1, Kazald1, Kcna2, Kcnc4, Kcnh4, Kcnip1, Kcnj12, Kcnmb4, Kcnn3, Kctd9, Kdm6b, Kdsr,
Khdrbs3, Kif6, Kirrel3, Klc1, Kmt5a, Krt222, Krt27, Krt5, Ky, L1cam, Lama4, Lamp5, Lca5l, Ldb3, Lgals1, Lgi4, Lhx9, Lims2, Lin54, Lingo1, Lmo3, Loxl3, Lrg1, Lrig1, Lrrc20,
Lrrc37a, Lrrc4b, Lrrc4c, Lrrc55, Lrrc75a, Lrrn4cl, Lrrtm1, Lrrtm3, Lrrtm4, Lsamp, Lsm7, Lsmem2, Ltbp4, Ltf, Lysmd2, Lysmd4, Macroh2a1, Magel2, Mamstr, Maob, Map3k11, Map3k15, Map3k19, Map3k6, Mapk10,
Marchf10, Matcap2, Matn2, Matn4, Mbd6, Mcrip1, Mdm2, Med29, Med8, Mef2b, Megf10, Meis2, Meox2, Met, Metrn, Mfap4, Mgat4c, Mgmt, Mideas, Mindy4, Miso1, Mitf, Mlh1, Mlip, Mmd2,
Mmp11, Mmp15, Mmp17, Mov10l1, Mpz, Mrc2, Mrgpre, Mroh2b, Mrpl11, Mrps15, Mrps28, Msln, Msrb2, Mta1, Mtap, Mtarc2, Mtif3, Mtus1, Mucl3, Myl2, Mylk, Myo15a, Myoc, Myot, Myt1l,
Naa40, Naa50, Naalad2, Naaladl1, Naaladl2, Nacad, Nanos3, Nat14, Nav3, Ncald, Ncam2, Ndn, Ndnf, Ndp, Ndrg4, Ndufa13, Ndufa3, Ndufaf7, Ndufs1, Ndufs6, Nek2, Nelfe, Nexn, Nfe2, Nfe2l2,
Nfkbid, Nfxl1, Nhej1, Nid2, Nim1k, Nkain2, Nkain4, Nlgn3, Nmnat2, Nmnat3, Nmur1, Nol7, Nostrin, Nova1, Npc1, Npc1l1, Nr2c1, Nr2f1, Nr2f2, Nrep, Nrn1, Nrp1, Nrxn1, Nrxn3, Nt5dc1,
Nt5m, Ntf3, Ntm, Ntng1, Ntrk2, Nudt7, Nxph4, Nyap1, Oaf, Oaz2, Ogfr, Ogn, Olfm2, Olfml1, Olfml2a, Opcml, Or10a2, Or10a5, Or1q1, Or4f6, Or51t4, Or8b3, Or8b3b, Orc5, Osbpl10,
Osbpl2, Osbpl5, Oscar, Ovgp1, Pak4, Pam16, Paqr4, Pard3b, Parp12, Parvb, Pax6, Pcbp4, Pcdh7, Pcdh9, Pcdhb17, Pck1, Pcsk2, Pde1c, Pde4c, Pde5a, Pdgfrl, Pdk3, Pdzd4, Pex10, Pfkfb3,
Pgm1, Pgpep1l, Phactr2, Phf5a, Pi16, Pink1, Piwil1, Pkia, Pknox2, Pkp4, Plaat5, Plac9, Plcb1, Plch1, Plekha6, Plekha7, Plekhb1, Plin5, Plp1, Plpp7, Plppr4, Pmepa1, Pmfbp1, Pmp2, Polk,
Polr2e, Polr2f, Polrmt, Pon1, Pon3, Popdc3, Pou6f2, Ppfibp2, Ppil6, Ppp1r12b, Ppp1r1a, Ppp2r2a, Ppp2r2b, Ppp3cb, Ppp4r3a, Prag1, Prdm1, Prdm16, Prdx4, Prickle2, Prima1, Prkaca, Prkar1b, Prkcsh, Prkcz,
Prr3, Prrg1, Prrg3, Prrt1, Prss16, Prss35, Prss36, Prss54, Psmd7, Psme1, Ptch2, Ptgdr2, Pthlh, Ptn, Ptprn2, Pus1, Pygm, Qdpr, Qrsl1, Qsox2, Rab11fip2, Rab11fip4, Rab9b, Rabgap1l, Ranbp1,
Ranbp17, Rarres2, Rasal3, Rasgef1c, Rasgrf1, Raver1, Rbfox3, Rbks, Rbm41, Rbm47, Rbp2, Rcor2, Reep2, Reln, Relt, Rem1, Ret, Rflna, Rgs11, Rgs22, Rgs3, Rhoj, Rimbp2, Rims2, Ripor1,
Rit1, Rnase4, Rnd2, Rnf125, Rnf14, Rnf183, Rnf208, Rnf212, Rnf220, Rnf44, Rph3a, Rpl32, Rpl34, Rprd1b, Rps3a1, Rsad2, Rtkn2, Ryr2, S100b, Sack1h, Saxo2, Scamp1, Scara3, Scara5, Scn11a,
Scn2b, Scn4b, Scn7a, Scn9a, Scnm1, Scrn3, Scube2, Sec16a, Sec24c, Sec61g, Sel1l3, Selenbp1, Selenbp2, Selenoi, Sema3b, Sema3c, Sema5b, Sema6a, Sema6c, Sema6d, Senp1, Septin9, Serp2, Serpina12, Serpini1,
Sfrp2, Sgcd, Sgcg, Sgms2, Sh3bgr, Sh3bp2, Sh3kbp1, Shbg, Shc4, Shfl, Shisa9, Shprh, Sigirr, Siglec15, Siglece, Sirt2, Ska2, Skida1, Slc11a2, Slc12a8, Slc16a12, Slc16a5, Slc1a7, Slc22a17, Slc23a3,
Slc24a1, Slc25a20, Slc25a22, Slc25a35, Slc25a53, Slc27a5, Slc2a13, Slc35f1, Slc49a3, Slc4a4, Slc5a7, Slc6a1, Slc7a8, Slc9a6, Slco1a1, Slco1a4, Slco1a5, Slco1a6, Slco1c1, Slfn8, Slfn9, Slit2, Slitrk2, Slitrk5, Slitrk6,
Smarcd1, Smoc2, Smpd3, Smyd5, Snca, Sncaip, Snrpa, Snrpf, Snx32, Socs5, Son, Sorbs1, Sorcs1, Sorcs2, Sorcs3, Sostdc1, Sox10, Sp110, Sp6, Spaca4, Spaca6, Sparc, Spata33, Spats1, Speg,
Sphk2, Spmip5, Sppl2b, Spsb1, Spsb4, Sptbn1, Spx, Srcap, Srcin1, Ssc5d, Ssu2, St6galnac2, St6galnac5, Stag3, Stc2, Stk11, Stk24, Stn1, Stra8, Stx18, Sult1e1, Supt20, Syngr4, Syp, Syt14,
Sytl2, Szt2, Taf2, Tagln, Taok3, Tapbp, Tbc1d22a, Tbce, Tcea3, Tceal3, Tceal5, Tceal6, Tceal7, Tcta, Tepsin, Tex11, Tex30, Tgm1, Thap7, Thbs4, Thy1, Timd4, Tjp2, Tk2, Tlcd2,
Tll2, Tm2d3, Tm6sf2, Tma7, Tmc5, Tmcc2, Tmem100, Tmem119, Tmem126a, Tmem130, Tmem225, Tmem239, Tmem255a, Tmem35a, Tmem53, Tmem71, Tmie, Tmod2, Tnfsf12, Tnks2, Tnn, Tnni2, Tnnt2, Tnrc6a, Tnxb,
Top1mt, Tpcn1, Tppp3, Tpte, Tram1l1, Trappc2l, Trhde, Tril, Trmt2a, Tro, Trpc5, Tspan11, Tspan18, Tspan7, Tssk6, Tti1, Ttll1, Ttll12, Ttll6, Ttyh1, Tuba3a, Tubb2b, Tut4, Txnl1, Tymp,
Uba7, Ube2r2, Uchl1, Ugt1a10, Ugt1a8, Ugt1a9, Unkl, Usp37, Usp48, Usp54, Usp7, Vat1l, Vcp, Vegfd, Vps26b, Vps41, Vps54, Vtcn1, Vwa5b1, Wdr59, Wdr72, Wfikkn2, Wnt2b, Xkr4, Yif1b,
Yjefn3, Zbtb40, Zcwpw1, Zeb2, Zfp12, Zfp13, Zfp423, Zfp457, Zfp513, Zfp536, Zfp575, Zfp595, Zfp618, Zfp738, Zfp764, Zfp764l1, Zfp768, Zfp953, Zfr, Zic4, Zmym2, Zswim1, Zswim3, Zswim4
